# IBUPROFEN

Organism: Homo sapiens
Source: Enrichr library DGIdb Drug Targets 2024
Set type: protein targets of a drug or compound
Resource: https://dgidb.org/

Genes (33):
CYP2C19, FAAH, DDIT3, PTGS1, COMT, PIK3CA, CYP3A5, UGT2B7, CYP2C8, CXCR1, PTGER1, NOS1, UGT1A3, CYP2C9, CXCR2, CYP1A2, HPGD, PTGER4, TARDBP, PTGS2, UGT1A9, AMACR, VHL, UGT2B4, OPRM1,
CYP3A4, ABCB1, IFNG, APC, UGT2B17, CYP2D6, CYP19A1, NOS3
